microRNA set: ALDH9A1
Species: Homo sapiens
Database: miEAA, NPInter mature

microRNAs (12):
- hsa-miR-100-5p
- hsa-miR-10a-3p
- hsa-miR-146b-3p
- hsa-miR-181a-3p
- hsa-miR-181b-5p
- hsa-miR-181c-3p
- hsa-miR-181d-5p
- hsa-miR-3143
- hsa-miR-4262
- hsa-miR-543
- hsa-miR-632
- hsa-miR-6835-3p
